Transcription factor: INSM2 (INSM transcriptional repressor 2)
Species: Homo sapiens
Database: ChEA3 tissue library, liver
Content: genes co-expressed with the factor in samples of this tissue

Co-expressed genes (300):
OR7E100P DPRXP3 AC007327.6 AC011742.3 RP11-1074O12.1 SNRPEP4 BANF1P1 NUS1P1 RP11-201O14.2 CBX5P1 CTD-2540L5.9 RP4-791C19.1 RP11-212D19.5 SETP17 HMGN1P3 ADCYAP1R1 AC005086.3 SEPTIN7P1 RP11-18B3.3 PHKBP2 RCC2P7 KB-1410C5.1 TREML5P RP11-349A22.2 RP11-347C12.9
CYCSP43 CH17-219N22.1 RP11-621H8.1 RP11-849F2.10 TRAV40 RPS16P5 PDCL2P2 RHOQP1 SNX18P4 TRAV34 RP11-345J4.3 TRAJ17 TRAJ21 TRBV29OR9-2 MTND4LP9 TRAJ26 RP11-160A9.3 RP11-84C10.1 MTCO2P33 RP5-1163L11.2 HMGCLL1 HMGB3P1 RP1-144C9.2 AL358113.1 XXCOS-LUCA11.5
ENSAP2 RP11-603K19.1 RP11-740N7.3 TRAJ12 RP11-447L10.1 ZC2HC1B RP11-641C17.4 P2RY14 AADACL2 TRAJ6 LSM1P1 RP3-425P12.4 HECTD1 RP11-15H20.2 RP11-317N8.4 RP11-318G8.1 TRAJ13 MDGA2 CUL4AP1 MAGOH3P SRP54 RPL12P47 PTGES3P3 SSR1P2 CYP51A1P1
CTD-2278B20.1 AC073069.2 GS1-388B5.3 MRPL57P8 RP11-91K8.2 RP11-777F6.3 SUMO2P14 ZP2 RPL21P10 H1-8 B3GAT3P1 RP11-146D12.6 RP11-327I22.3 CTB-159G17.4 RP1-136J15.5 RP11-255B23.1 LGR6 ZMYND19P1 AC242988.1 RP11-676M6.1 NUTF2P8 DTD2 TRAV12-1 MRPL51P2 GJE1
ST13P10 TOGARAM1 RP11-270F18.2 TPT1P3 RAD23BP1 CTSLP4 RP11-416L21.1 RP11-768G7.1 RP11-320L11.2 RP11-665C16.1 TRAJ7 TRIM39-RPP21 RPL7AP2 FAM177A1 RPS20P5 AC073476.1 POM121L4P RP11-545A16.3 RP11-472F19.1 MYL6BP1 DPY19L1P2 HNRNPA1P24 RP11-12D24.6 PPEF2 RP4-560B9.6
RP11-289I10.2 PRORP VPS25P1 RP11-351I24.3 TRDV2 CTD-2114J12.1 UBE2Q2P10 RPL10AP5 GMFBP1 RPL23AP89 PSMD10P3 RP11-708L7.7 EAPP LYPLA2P2 DPRXP2 DNAJB8 RPL7AP6 AKAP6 RP11-767L7.2 RP11-395N6.4 RPL12P12 SEPHS1P6 HSPA8P20 RP11-778J16.2 RNF7P1
HSPA8P6 RP11-18M17.1 RP11-49I11.3 KLHL28 API5P1 TRAJ27 AC011530.4 HIF1AP1 CCDC185 FAM25EP CYP51A1P2 LRRC74A DORIP1 GLDCP1 OR5B21 RP11-259P15.4 AP000857.2 RPS24P13 RP11-536P16.2 SETP14 AC073464.4 RP11-90E9.1 TOMM20L AKAP3 RP11-762B21.5
TRAPPC6B PHB1P7 FBXO33 RPL36AP41 TRIM51 RP11-479F13.1 RP11-434H6.2 RP11-410C4.2 AXDND1 MTCO3P29 AP000620.1 RP5-877J2.1 SPDYE22P ANGPTL1 KATNBL1P2 TMCO5B SMIM35 RP11-761B3.1 NLRP9P1 RPL29P33 ARHGAP5 RP11-501M7.1 PMP2 CDK7P1 NPM1P29
GTF2IRD2P1 RAD17P2 AC024937.2 UBTFL10 CTC-325H20.7 RP11-468E2.6 GFM1 CTD-2560C21.1 CYCSP24 RP11-106E7.1 PPIHP1 RP11-49I11.2 QRSL1P3 RP11-647O20.1 OR5AU1 ATP6V1G1P7 COX7CP1 LCA5L RP11-629F19.1 RP11-99A14.1 UBE2FP3 HERC2P7 RP11-218F4.2 EFCC1 BAZ1A
RP4-714D9.4 DNAJC19P9 AMPD1 RP11-157L3.3 CTD-2545G14.2 KCNK13 RP11-109N23.1 ARHGAP20 RPL35AP3 RPL22P11 RPL36AP15 CFL2 SRD5A3P1 HNRNPCP9 PROP1 RP11-1006G14.3 RP11-466F5.4 GNRHR2P1 RPS27P1 RP11-173A8.2 PSMA2P1 EBAG9P1 RP11-120K18.3 MBIP RP11-83M16.3
VN1R28P RP11-114M1.3 RP11-91A18.1 RP11-5P22.1 COX6A1P3 STRN3 NDFIP1P1 SYF2P2 RPL36AP21 RP11-550A18.1 TECTA RP11-119F19.4 RP11-439M15.1 RP11-407N17.3 CIMIP7 RP11-330C7.3 RPL23AP94 HMGB4 RP11-144H23.2 CBX3P4 PGBD3 NEDD8-MDP1 MAJIN BTBD8 PTPN2P2
PLSCR2 AC016629.7 HSPE1P2 ABC12-47964100C23.1 ZNF366 HSPE1P7 NPM1P17 RP11-277I20.2 RP11-452G18.1 RALGAPA1 PTP4A1P7 RP11-472I20.6 TMEM132D STYX NNMT BRWD1P3 FREY1 RP11-640N20.8 RP11-6J24.3 RP11-730A19.9 HNRNPA1P20 RP11-479I16.2 RP11-553D4.2 AC004022.7 ARGFX
